developmental and epileptic encephalopathy 69
Rattus norvegicus, Alliance of Genome Resources disease annotations

A developmental and epileptic encephalopathy characterized by early-onset refractory seizures, hypotonia, and profoundly impaired development that has material basis in heterozygous mutation in the CACNA1E gene on chromosome 1q25.3.

Identifier: DOID:0112205
Synonyms: CACNA1E-RELATED CONDITION; DEE69; early infantile epileptic encephalopathy 69; EIEE69
Parent terms: is a early infantile epileptic encephalopathy; is a autosomal dominant disease; is a developmental and epileptic encephalopathy
Evidence codes: IEA electronic annotation

Associated genes (1):
- Cacna1e (calcium voltage-gated channel subunit alpha1 E): implicated via orthology, IEA based on CACNA1E (Hsa)
